alcohol dehydrogenase (NADP+) activity
Xenopus tropicalis, Gene Ontology annotations

Catalysis of the reaction: an alcohol + NADP+ = an aldehyde or ketone + NADPH + H+.

Identifier: GO:0008106
Synonyms: alcohol:NADP dehydrogenase activity; aldehyde reductase (NADPH) activity; NADP-aldehyde reductase activity
Parent terms: is a alcohol dehydrogenase [NAD(P)+] activity
Child terms with annotated genes: aldose reductase (NADPH) activity (14); carbonyl reductase (NADPH) activity (5); all-trans-retinol dehydrogenase (NADP+) activity (6)
Aspect: molecular function
Evidence codes: IBA biological aspect of ancestor; IEA electronic annotation

Genes annotated directly (5):
- akr1a1 (aldo-keto reductase family 1, member A1 (aldehyde reductase)): enables, IEA
- kcnab1 (potassium channel, voltage gated subfamily A regulatory beta subunit 1): enables, IBA
- kcnab2 (potassium channel, voltage gated subfamily A regulatory beta subunit 2): enables, IBA
- kcnab3 (potassium channel, voltage gated subfamily A regulatory beta subunit 3): enables, IBA
- tmem240 (transmembrane protein 240): enables, IEA

Further genes annotated to more specific terms (24):
- akr1c2 (aldo-keto reductase family 1, member C2)
- cbr1.2 (carbonyl reductase 1, gene 2)
- cbr1 (carbonyl reductase 1, gene 1)
- rdh8 (retinol dehydrogenase 8)
- LOC734139 (novel aldo-keto reductase family 1 c (akr1c) protein)
- LOC101733893 (prostaglandin-E(2) 9-reductase-like)
- LOC100490956
- akr1b1 (aldo-keto reductase family 1, member B1 (aldose reductase))
- rdh10 (retinol dehydrogenase 10)
- LOC100494522 (aldo-keto reductase family 1 member C1 homolog)
- LOC116409681 (aldo-keto reductase family 1 member C15-like)
- akr1d1 (aldo-keto reductase family 1, member D1)
- rdh20 (retinol dehydrogenase 20)
- rdh13 (retinol dehydrogenase 13 (all-trans/9-cis))
- LOC116406435 (aldo-keto reductase family 1 member C15-like)
- rdh14 (retinol dehydrogenase 14)
- cbr1.3 (carbonyl reductase 1, gene 3)
- dcxr (dicarbonyl/L-xylulose reductase)
- akr1c1 (aldo-keto reductase family 1, member C1)
- XB5895996 (provisional ortholog of carbonyl reductase 1)
- akr1c3 (aldo-keto reductase family 1, member C3)
- dhrs3 (dehydrogenase/reductase (SDR family) member 3)
- akr1c4 (aldo-keto reductase family 1, member C4)
- dhrs4 (dehydrogenase/reductase (SDR family) member 4)
